Organism: Caenorhabditis elegans
Source: Alliance of Genome Resources disease annotations
Evidence codes: IEA electronic annotation

Associated genes (2):
- maoc-1 (MaoC-like domain-containing protein): implicated via orthology, IEA based on HSD17B4 (Hsa), Hsd17b4 (Mmu); IEA based on HSD17B4 (Hsa)
- dhs-28 (Ketoreductase domain-containing protein): implicated via orthology, IEA based on HSD17B4 (Hsa); IEA based on HSD17B4 (Hsa), Hsd17b4 (Mmu)

Disease: D-bifunctional protein deficiency
A peroxisomal disease characterized by, in severe cases, infantile-onset of hypotonia, seizures, and abnormal facial features with most dying before age 2 years that has material basis in homozygous or compound heterozygous mutation in the HSD17B4 gene on chromosome 5q2.
Identifier: DOID:0090031
Synonyms: 17-BETA-HYDROXYSTEROID DEHYDROGENASE IV DEFICIENCY; DBP deficiency; PBFE DEFICIENCY; peroxisomal bifunctional enzyme deficiency
Parent terms: is a 17-beta hydroxysteroid dehydrogenase 3 deficiency; is a peroxisomal disease
